Set: PMC7060480-CAS-111-881-s004.docx-0-Table S1 Expression Levels Of Down-Regulated Genes By TRIM44 Based On The Integrated Results Of Microarray Data Fold Change
Species: Homo sapiens
Database: Enrichr library Rummagene signatures
Study: PMC7060480
Set type: gene sets mined from supplementary tables of open-access papers
Resource: https://rummagene.com/

Labelled down (21):
ARRDC4, SPATA31A7, BCL2L14, SPATA31A5, CCL18, PDCD11, CT55, CCL3, BHLHA9, SPATA31E1, SPATA31C1, CCL3L3, XRCC3, SPATA31A6, EGR1, SPATA31C2, CCL3L1, SPATA31A1, FRK, SPATA31A3, ZDBF2
